Organism: Sus scrofa
Source: Gene Ontology annotations
Aspect: biological process
Evidence codes: IEA electronic annotation

Genes annotated directly: involved in, IEA (4):
IRX2, HES5, IRX1, IRX3

GO term: specification of loop of Henle identity
The process in which the loop of Henle of the kidney nephron acquires its identity.
Identifier: GO:0072086
Synonyms: specification of intermediate tubule identity
Parent terms: is a specification of nephron tubule identity; part of loop of Henle development
